Organism: Homo sapiens
Source: LncTarD

Negatively regulated targets (1):
- RUNX2 (RUNX family transcription factor 2): Hepatocellular carcinoma, transcriptional regulation, cell proliferation(-); PMID 33566427

Regulator (lncRNA or gene): AND2-AS1
